Organism: Dictyostelium discoideum
Source: Gene Ontology annotations
Aspect: biological process
Evidence codes: IDA direct assay; IGI genetic interaction

Genes annotated directly (2):
- mipp1 (multiple inositol polyphosphate phosphatase): involved in, IDA PMID:18413611
- pfkA (hypothetical protein): acts upstream of or within, IGI with UniProtKB:P16861 PMID:7589492; IGI with UniProtKB:P16862 PMID:7589492

Further genes annotated to more specific terms (2):
gpmA, DDB_G0280831

GO term: glucose catabolic process
The chemical reactions and pathways resulting in the breakdown of glucose, the aldohexose gluco-hexose.
Identifier: GO:0006007
Synonyms: glucose breakdown; glucose catabolism; glucose degradation
Parent terms: is a glucose metabolic process; is a hexose catabolic process
Child terms with annotated genes: canonical glycolysis (3)
